Xenobiotic Transport (GO:0042908)
Homo sapiens, Enrichr library GO Biological Process 2026

Set type: genes annotated to a Gene Ontology biological process
Resource: http://www.geneontology.org/

Genes (18):
ABCA3, ABCA8, ABCB1, ABCC1, ABCC11, ABCC2, ABCC3, ABCC5, ABCG2, GJA1, NR1I2, SLC15A2, SLC22A2, SLC22A3, SLC31A1, SLC47A1, SLC67A1, SLC7A5
